Set: kiss1r
Species: Homo sapiens
Database: Harmonizome dataset GeneRIF Biological Term Annotations
Description: KISS1 receptor. The protein encoded by this gene is a galanin-like G protein-coupled receptor that binds metastin, a peptide encoded by the metastasis suppressor gene KISS1. The tissue distribution of the expressed gene suggests that it is involved in the regulation of endocrine function, and this is supported by the finding that this gene appears to play a role in the onset of puberty. Mutations in this gene have been associated with hypogonadotropic hypogonadism and central precocious puberty. [provided by RefSeq, Jul 2008] (NCBI Entrez Gene Database, 84634)
Set type: biological term
Association: gene-biological term associations from literature-supported statements describing functions of genes
Measurement: association by literature curation

Genes (4):
ESR1, KISS1R, KISS1, MMP9
